Organism: Gallus gallus
Source: Gene Ontology annotations
Aspect: cellular component
Evidence codes: IBA biological aspect of ancestor; IEA electronic annotation; ISS sequence or structural similarity

Genes annotated directly (8):
- FMR1 (Fragile X messenger ribonucleoprotein 1): is active in, IBA; IEA | located in, IEA
- FXR1 (FMR1 autosomal homolog 1): is active in, IBA; IEA
- HECA (hdc homolog, cell cycle regulator): is active in, IEA
- IGF2BP1 (insulin like growth factor 2 mRNA binding protein 1): is active in, IBA | located in, IEA; ISS
- IGF2BP3 (insulin like growth factor 2 mRNA binding protein 3): is active in, IBA | located in, IEA; ISS
- MCRIP2 (MAPK regulated corepressor interacting protein 2): is active in, IEA | located in, IEA
- RBFOX1 (RNA binding fox-1 homolog 1): is active in, IEA
- ZNFX1 (zinc finger NFX1-type containing 1): is active in, IEA

Genes annotated directly: is active in, IBA | located in, IEA (8):
- DDX6 (DEAD-box helicase 6)
- G3BP1
- IGF2BP2 (insulin like growth factor 2 mRNA binding protein 2)
- LARP1 (La ribonucleoprotein domain family member 1)
- NUFIP2 (NUFIP2, FMR1 interacting protein 2)
- PABPC4 (poly(A) binding protein cytoplasmic 4)
- RC3H1 (ring finger and CCCH-type domains 1)
- ZFAND1 (zinc finger AN1-type containing 1)

Genes annotated directly: located in, IEA (30):
EIF3B, OGFOD1, YBX1, TARDBP, G3BP2, CASC3, TIAL1, CSDE1, DDX1, RPTOR, EIF2S1, DHX36, TRIM25, TIA1, DAZAP2, EIF4G1, YTHDF3, DYRK3, GIGYF2, GRB7, RBPMS, RNASE6, HIPK2, MOV10, C9orf72,
PKP1, LSM14A, PRKAA2, YTHDF2, PUM2

Genes annotated directly: is active in, IBA (11):
- PABPC1 (poly(A) binding protein cytoplasmic 1)
- LARP4B (La ribonucleoprotein domain family member 4B)
- DDX19 (DEAD-box helicase 19)
- SSB (Sjogren syndrome antigen B)
- ATXN2 (ataxin 2)
- LARP1B (La ribonucleoprotein domain family member 1B)
- PABPC1L (poly(A) binding protein cytoplasmic 1 like)
- STAU1 (staufen double-stranded RNA binding protein 1)
- RC3H2 (ring finger and CCCH-type domains 2)
- DDX25 (DEAD-box helicase 25)
- STAU2 (staufen double-stranded RNA binding protein 2)

Genes annotated directly: located in, IEA; ISS (4):
HABP4, LIN28A, MCRIP1, RBPMS2

GO term: cytoplasmic stress granule
A dense aggregation in the cytosol composed of proteins and RNAs that appear when the cell is under stress.
Identifier: GO:0010494
Synonyms: cytoplasmic mRNP granule; stress granule
Parent terms: is a cytoplasmic ribonucleoprotein granule
